EGR2 (early growth response 2)
Homo sapiens, ChEA3 tissue library, heart

Content: genes co-expressed with the factor in samples of this tissue

Co-expressed genes (300):
NR4A2 EGR1 FOSB NR4A1 NR4A3 DUSP2 ATF3 ZNF331 ZFP36 DNAJB1 CSRNP1 ASTL SELE RP11-5P18.10 ZG16 OTUD1 BCAS2 PPP1R15A CXCL2 HSPA1B FOS HSPH1 JUNB CD83 MCL1
HSPA1A DNAJA4 TRIM74 KLF4 GEM BHLHE40 JUN DUSP1 OTUD7A HSP90AA1 ZFAND2A RPS15AP16 MAFF BAG3 RND1 CH507-42P11.8 SOCS3 HSPA6 BNIPL DUSP8 FUT1 NFIL3 SLC19A2 LINC02572 CCL2
CCL8 PTGS2 TSPYL2 CHMP4BP1 LAG3 NFKBIZ FOSL2 ITPRIP GCH1 RNF122 C11orf96 ARC CX3CL1 AC007325.1 UBC ZC3H12A CH25H FAM43A RP11-383F6.1 TP53TG5 BCL3 GIPC2 CCL4 ADAMTS4 CLK1
SERTAD1 KLF10 PIGA HADHAP1 SECTM1 PTGER4 NDRG1 HBEGF ADH7 TRIB1 RASSF1 BEST1 OASL GPR3 GOLGA8J AOC2 ICAM1 SLC6A1 KLK14 IRF1 DNAJB4 RHOB CCN1 THBD CSF3
BTG2 GPR4 SBNO2 ABRA BIRC3 CXCL3 TAMALIN BATF3 ILKAP PLSCR1 FN3K TCHH IL6R HEYL MMP19 POMZP3 BPIFB4 LCP2 CHGB ETS2 GADD45B IER5 IER2 CXCR2 DNAJB6
IRF7 CYTH1 INPP1 DGKD SDC4 CYP1A1 LTBP4 SIRT4 TCIM USP36 NFKB2 SOX7 NOD2 IL1RN SLC43A3 KLF6 STOM CD180 NFKBIA MOB3C ATP6V1F CHORDC1 TRAF1 APBB3 SIK1
CYS1 JUND RP11-309L24.4 ADAMTS1 HLA-DPA1 TIPARP RP11-344N10.4 MAFK CTD-2521M24.13 EGR3 RASL11A FLCN ELOVL2 PLPP3 RGS1 RPL32P1 SLAMF1 DLL1 KRTAP5-1 CXCL11 RP5-934G17.6 HSPD1 USP2 TRIM26 MAP3K14
ICOSLG MGP CH507-9B2.1 ZFP36L2 SHFL TNFRSF6B CEBPB FFAR3 IRF9 SKIC8 CEACAM19 POM121L7P DHRS12 LCAT CD74 NEURL3 GLA GPAT3 PTGIR RAB20 DTX1 RP11-460E7.8 HLA-DRA DPT CRISPLD2
AC093838.4 RPS6KL1 DCN RP5-1052I5.2 CD55 PRR32 NRARP IFIH1 SLC25A28 TECRP1 FAHD2CP APOLD1 RGS2 EMP1 TM4SF1 SOX10 HIVEP3 SLC5A4 RGS16 ADCYAP1R1 PITPNC1 CLEC1A RALGDS SEMA3B IFI44
AREG NSG2 SPRY1 WASH7P HLA-E ZNF251 XIRP1 HES4 TENT5A CREB5 JAML MX2 LMX1B LMBR1L SOX9 DLL4 CCL11 AC055733.1 PHLDB1 PITPNM2 SMTN RP11-644F5.10 RP11-326A19.5 MYO15B CASP4
IL4R CEBPD HSPB1 CTSL HSPE1 CH17-296N19.1 PLXDC1 HCG4P11 NPIPB3 RP11-814E24.1 HAMP DOCK6 SCHIP1 CEACAM1 GZF1 NAMPT SYVN1 LIF SH3GL1P3 JOSD1 SLFN11 TNFAIP2 PILRA ZNF658B CHRDL2
IFIT3 NPPB LONRF3 TNFRSF4 VMO1 GADD45G PIM3 LHFPL6 PCDHB4 HLA-DPB1 RELA HLA-DMA CP COL15A1 UBE2B DDX5 RPL35P6 CALCA PLAUR PDE8A SCARF1 PELI1 SELENOK PLEKHO2 RRAD
